Cell type: Vascular smooth muscle cell(VSMC), Lung, Lung Cancer
Species: Mus musculus
Database: CellMarker 2.0
Cell Ontology: CL:0000359
Papers: Picturing of the Lung Tumor Cellular Composition by Multispectral Flow Cytometry. Frontiers in immunology 2022 (PMID 35145525)
Tissue: Lung
Condition: Lung Cancer

Marker genes (2):
- CD324: experiment (PMID 35145525)
- Mcam (melanoma cell adhesion molecule): reported as CD146; experiment (PMID 35145525)
